Organism: Homo sapiens
Source: Harmonizome
Disease- or phenotype-causing gene mutations for heritable human diseases or phenotypes curated from biomedical publications

KTCN7 (keratoconus 7)
CHMP2B (amyotrophic lateral sclerosis 17; A type of ALS caused_by mutation located_in CHMP2B gene located_in chromosome 3. (Human Disease Ontology, DOID_0060208))
TSEN34 (pontocerebellar hypoplasia type 2c; NT MGI. (Human Disease Ontology, DOID_0060269))
BCPR, PPM1D, TP53 (breast cancer; A thoracic cancer that originates in the mammary gland. (Human Disease Ontology, DOID_1612))
SMPD1 (niemann-pick disease, type b; OMIM mapping confirmed by DO. [SN]. (Human Disease Ontology, DOID_14504))
IBD9 ({inflammatory bowel disease 9})
CSF1R (leukoencephalopathy, diffuse hereditary, with spheroids)
PKLR (adenosine triphosphate, elevated, of erythrocytes; Autosomal dominant phenotype characterized by increase of red blood cell ATP. (Experimental Factor Ontology, EFO_0005840))
COQ9 (coenzyme q10 deficiency, primary, 5)
POLG (progressive external ophthalmoplegia, autosomal dominant)
CYP2C19 (mephenytoin poor metabolizer)
ALX1 (?frontonasal dysplasia 3)
ERLIN2 (spastic paraplegia 18, autosomal recessive)
DSP (epidermolysis bullosa, lethal acantholytic)
FGD1 (mental retardation, x-linked syndromic 16)
PLEKHM1 (osteopetrosis, autosomal recessive 6)
FGFR2 (crouzon syndrome; A craniosynostosis that involves premature fusion of certain skull bones. This early fusion prevents the skull from growing normally and affects the shape of the head and face. The disease is associated with mutations in the FGFR2 gene. (Human Disease Ontology, DOID_2339))
TRPA1 (episodic pain syndrome, familial)
BAP1 (tumor predisposition syndrome)
TRPS1 (trichorhinophalangeal syndrome, type iii)
ARHI2 ({age-related hearing impairment 2})
SMARCB1 ({rhabdoid predisposition syndrome 1})
TRMU (liver failure, transient infantile)
BEST1 (vitreoretinochoroidopathy)
IRF6 (orofacial cleft 6)
TGFB1 ({cystic fibrosis lung disease, modifier of})
SMCHD1 (fascioscapulohumeral muscular dystrophy 2, digenic)
TALDO1 (transaldolase deficiency)
CSRP3 (cardiomyopathy, dilated, 1m)
DOK7, RAPSN (fetal akinesia deformation sequence)

Collection: OMIM Gene-Disease Associations
